Organism: Homo sapiens
Source: DSigDB
Evidence: PubChem bioassay activity

Targets (15):
- AHR (aryl hydrocarbon receptor): Potency 31.8256 uM; AhR Potency (uM) 40.0661 uM
- ALDH1A1 (aldehyde dehydrogenase 1 family member A1): Potency 0.4467 uM; Potency 1.5846 uM
- ALOX15 (arachidonate 15-lipoxygenase): Potency 0.7943 uM
- CYP19A1 (cytochrome P450 family 19 subfamily A member 1): Potency 35.7089 uM
- ESR1 (estrogen receptor 1): Potency 50.7207 uM; Ratio Potency (uM) 54.767 uM
- GAPDH (glyceraldehyde-3-phosphate dehydrogenase)
- HPGD (15-hydroxyprostaglandin dehydrogenase): Potency 15.8489 uM
- HSPB1 (heat shock protein family B (small) member 1): Ratio Potency (uM) 47.1409 uM
- MAPT (microtubule associated protein tau): Potency 14.1254 uM; Potency 25.1189 uM
- NFE2L2 (NFE2 like bZIP transcription factor 2): Ratio Potency (uM) 4.49549 uM
- POLK (DNA polymerase kappa): Potency 3.1623 uM
- PPARG (peroxisome proliferator activated receptor gamma): Ratio Potency (uM) 25.5112 uM
- TDP1 (tyrosyl-DNA phosphodiesterase 1): Potency 3.6626 uM; Potency 4.6109 uM
- TP53 (tumor protein p53): Potency 5.0119 uM; Potency 6.3096 uM
- VDR (vitamin D receptor): Potency 50.1187 uM

Compound: 3-METHOXYCATECHOL
